Organism: Homo sapiens
Source: Harmonizome dataset DISEASES Text-mining Gene-Disease Association Evidence Scores
Set type: disease
Association: gene-disease associations from automated text-mining of biomedical literature
Measurement: association by text-mining

Genes (2747):
ERBB2, ESR1, PGR, BRCA1, BRCA2, EGFR, TP53, ESR2, CDH1, AKT1, CCND1, CTSD, KRT5, ERBB3, MUC1, CD44, IGF1, CHEK2, CD24, PLAU, SHBG, PTEN, PIP, RAD51, PALB2,
MTOR, ATM, TOP2A, SRC, AR, NMU, MMP9, ERBB4, CYP2D7, BAX, CYP2D6, VEGFA, IGF1R, TGFB1, IGFBP3, SCN10A, TOX3, CYP1B1, SMUG1, ABCB1, PIK3CA, MMP2, ALPP, ALPL, ALPG,
CASP3, PARP1, FOXA1, HRAS, BIRC5, CDKN1A, CYP1A1, PCNA, PTGS2, EIF3A, CD34, FGFR2, KRT19, HSD17B1, KRT14, CSF3, SCGB2A2, STAT3, PDPN, PRLR, BARD1, HEATR6, CYP19A1, TFF1, ABCG2,
GSTP1, CD6, HSD17B1P1, MAP3K1, GNRH1, CALCA, KRT8, STS, ARSH, PRL, TYMP, FN1, JUN, ALB, MDM2, BRMS1, BRMS1L, SULT1E1, VEGFC, AREG, GSTA1, NOTCH1, SULT1A1, RASSF1, CDK2,
CXCL12, LEP, GSTA2, XRCC1, MX1, COMT, GSTA3, GSTA4, CDKN2A, GPER1, GRB7, TYMS, PTHLH, HIF1A, BCL2, AHR, CASP8, FLT1, GABARAP, CSF2, MMP11, CAV1, HSP90AA1, ANXA5, KRT7,
RB1, CCNB1, INS, MIB1, LSP1, MKI67, GATA3, CD4, PLG, GSTM1, CDK4, MIR21, YBX1, RAD51C, XRCC3, EPCAM, GREB1, CXCR4, FOS, ZEB1, TIMP1, EZH2, FASN, MIR10B, CSN1S1,
VDR, HBA1, CASP9, IL2, CDKN1B, STAT5A, BCL2L1, BRIP1, MFGE8, HDAC9, HBA2, LALBA, PPIG, CDH2, FGF2, KLK3, PTK6, TWIST1, MET, PAK1, MMP1, ANKRD11, TNFSF10, TNF, CSN2,
XRCC2, BCAR3, GSTT4, GSTT1, TERT, ETV4, IL6, H2AX, MYC, H3-7, TIMP2, CCNE1, H3-3B, H3-3A, UIMC1, SULT2A1, AURKA, MRPS30, PELP1, S100A4, CASP7, SPP1, BCAR1, MMP14, CA9,
IGF2, ZHX2, NR3C1, CDK1, SPDEF, FGF1, EMSY, KDR, WWOX, MTDH, SLC4A7, IRS1, LOX, TNFRSF11B, RAC3, NCOA1, SFN, RAC1, TBX1, ZNF703, TFAP2A, BGLAP, HSD17B2, MLH1, NCOA3,
KRAS, SQSTM1, GRB2, KRT20, PXN, ESRRA, CDC42, ERCC2, DNMT1, FGFR1, RAD50, SOD2, RPS6KB1, IGHV3-30, DPYD, ZNF217, ZNF350, SNCG, WNT1, SLC2A1, NRAS, ITGA2, SIPA1, MTA1, TOP1,
SERPINE1, SFRP1, BMI1, CHEK1, HOXB13, BAG1, FOXP3, MTHFR, MUCL1, CCAR2, SST, AKT2, MRE11, CYP1A2, MIER1, SLC39A6, PLK1, THBS1, FHIT, PPM1D, SKP2, TNC, EIF4E, CYP3A4, IGFBP5,
CTSB, NELFB, TOPBP1, ACP3, S100A7, HDAC1, GPX1, TSG101, KRT18, WNT5A, PPARG, MSH2, RAD51B, SMAD2, NCOR1, LEPR, CD86, ALCAM, JAK2, MAPK3, CHMP2A, NME2, NAT2, HSD17B6, IGFBP1,
PPP3R1, MAGED2, GPR176, TPD52, XIAP, DNMT3B, INSR, GAPDH, F8, PHB2, ELAVL1, PTH, COL18A1, HPSE, HLA-A, CISH, BCL2L11, ZEB2, ODC1, TENM1, STAT1, ACTB, FOXM1, MMP7, TYRO3,
CCND2, CYP2B6, TNS1, BECN1, GADD45A, TGFBR2, MMP3, SNAI1, SDC1, ABCC1, SEBOX, SLC5A5, FASLG, MMP13, CYTIP, CCN6, FANCD2, GPX4, MIR221, EIF2AK3, TSPO, MUC21, PRKN, ERCC1, ETS1,
MGP, NRG1, KLK10, FOSL1, CTNND1, ACTG1, CDC25A, CTNNB1, LMTK3, BCAS1, FGFR4, MUC2, HSPA4, STAT5B, ZNF365, APOD, TGFB2, CSK, PRKDC, PKN1, TFAP2C, NEK2, VCP, TIMP3, PIN1,
CST6, CXCL8, ID1, NME1, AMPH, ADAM12, CDC25C, WT1, FGF4, SATB1, CAT, FSCN1, GPX5, CTTN, IGFBP2, TACC1, NME1-NME2, SMAD3, SAFB, CSF1, MAPK8, WNT10B, RARB, HNF4A, AGR2,
TENM2, CTSS, CCN5, TNFSF11, FGF3, CDK6, MTA3, TENM4, POR, CCN1, HPGDS, AKT3, CYP2C19, SERPINB1, RRM1, SOX2, PROM1, JAG1, DHFR, NBN, SMAD4, PHB1, NANOG, SPHK1, CSF1R,
RALA, FTL, NHERF1, PXT1, SCUBE2, RNF115, EIF4EBP1, NBL1, FTH1, ABCC3, SLC16A4, SCGB1D2, CD68, NOTCH4, CARM1, ABCC11, DIRAS3, HBEGF, AKIP1, AKR1C3, TGFBR1, BUB1B, MUC4, KISS1, GRP,
TRAF4, SLC16A3, LGALS3, DNTT, LYVE1, IBSP, GLI1, UGT1A1, CYP2C9, KLF4, ERCC4, HGF, HOXD10, RAD52, NCOA2, ELF5, PTTG1, PRSS50, CREB1, TK1, TMX2, IRS2, PCGF2, EPHA2, HLA-B,
MUC5B, EZR, TRERF1, CLDN7, MYBL2, SNAI2, RNASEH2A, TNFRSF11A, ENG, MAP1LC3B, NFKBIA, ICAM1, XRCC6, TFRC, CRP, MIR222, MSH6, RRP1B, ANXA1, NQO1, AKR1B1, DKK1, NEDD9, MIR31, STMN1,
TICAM2, TPD52L1, MCRIP2, RERG, RELA, HDAC6, CLDN3, IGF2R, REL, CTCF, SPARC, RET, HOXA5, CCNE2, NPTN, COX11, ENPP2, TFF3, LAMTOR5, GET4, SH3RF1, NAT1, IL3, KPNA1, NPAS2,
PTPN11, PEBP1, MTR, NRP1, LONP1, CCL2, PNMA2, KLK5, CLDN4, TAP1, TRIM25, BSG, MSN, BMP6, MCM7, MYB, PDPK1, F2, PTPA, HNMT, TXN, IL1B, GART, SYK, PTN,
MMP17, WWP1, HPGD, NCAM1, IL11, MDC1, SCGB2A1, RELB, BCAS2, UBE2H, CCL5, UGT2B7, FOXC2, TRPS1, RB1CC1, CCDC170, TBX2, HTR3A, PTPN12, UBE2C, TACC2, DVL1, CALM1, UGT1A6, PRRC2A,
CALM3, CALM2, NR5A2, MIR210, ZNF135, DICER1, MIR146A, SERPINB5, CCN2, TBX3, KDM1A, RUNX2, DNAH8, CHKA, SYP, DLX4, PLEKHB1, UGT1A4, AFP, ELF3, STARD10, MCAM, HAS2, IFNA1, B2M,
DECR1, GABRP, RARA, RCC1, CCND3, MIR145, IDO1, TGFB3, EGR1, S100A14, XPC, PLAUR, EPO, WNT3A, MAPK14, PRDM14, AURKB, SIX1, LGMN, CDAN1, CUL1, STK11, GPI, ADO, NRG3,
CCR7, PGRMC1, POMC, NBR2, NUMB, HIC1, ARHGEF16, SHC2, SIAH2, PDGFRB, NRG2, HLA-C, SP1, AXL, HSF1, DDX5, SELE, RECK, NDRG1, TUBA1A, MIR17, MTRR, NUP62, LGALS1, S100P,
SCGB3A1, ARF6, TF, RHBDD2, WNT7B, FGF8, ADAM17, KLK14, GSN, ANXA2, F3, SHMT1, ARL17B, MUC6, FLT4, ENO2, ADAMTS2, ALK, MAPT, SVEP1, ABCC2, PER2, FOXC1, ETS2, PPFIA1,
CREM, BIRC2, XRCC4, ITGAM, APOBEC3B, ENO1, SERPINB2, KLF8, KAT2B, PCCA, CSNK1E, PTMS, CRYZ, ITGB3, CEACAM6, RAB25, ALDH3A1, CTSK, ADAM9, MAPK1, CEBPD, NRG4, CRY2, INPP4B, PRDX5,
FGF7, LRP6, RHOB, PUM1, TMX1, KLF5, PITPNM3, MAD2L1, CD82, RHOBTB2, GRN, MCM2, AZGP1, CYP24A1, EPHB4, SIRT1, LCN2, KLK6, FBXO10, FANCA, ALDH1A1, CHGA, KLF10, STARD3, KPNA2,
HPR, B3GAT2, FGD1, CDX2, ILK, RPS6, FADD, PDCD4, AGO2, LGALS7, PDZK1, MAD2L1P1, GSR, LGALS4, DDX53, GSK3B, GAB2, ACD, BANP, RUNX3, RARS1, SPAG9, LARS1, MIR148B, CDK10,
CYP2C8, SULT1A2, BBC3, NEK10, HSD3B1, CLDN1, MBTPS1, IRF1, PRSS3, CACNA1B, MIEN1, ID4, PMS2, MT1E, ARHGAP5, BHLHE41, ATF2, GMNN, MTHFD2, AKR1C1, COPS5, CCL21, AKAP13, RBBP8, THRA,
ITIH5, NR1I2, PROX1, MDM4, BNIP3, SERPINA6, CDC20, S100A8, HOXB9, MAGEA3, SMURF2, SPMIP6, FANCF, ASXL1, MLLT1, MID2, OGG1, SFRP2, PTPRD, GIPC1, GLB1, CD151, PTPN1, CXCL1, SLC35A2,
DROSHA, SAFB2, TRIM44, TGDS, NUPR1, PTGER4, APEX1, CTSL, UBE2N, NCOR2, SEMA3B, SLC5A7, BRAP, RAP1A, XBP1, FBLN1, ADAM15, ST8SIA1, HK1, ATR, UGT2B15, YY1, CDC6, AIFM1, VEGFD,
NRIP1, ERCC5, CDH13, PHGDH, TIAM1, EBAG9, RAB31, BCL2L12, ING1, UPP1, AXIN2, UGT1A8, FOLH1, CSH1, CDH11, CLCA2, PARP2, MRPL36, PRMT2, CBL, WEE1, CLDN6, THEMIS2, AK6, NOTCH2NLA,
RBM3, CLOCK, NOS3, NR1D1, C1QBP, WNT6, NME3, ZNF35, CREBBP, CTCFL, IGFBP6, FABP3, CYP17A1, APP, CRY1, CTLA4, NT5E, SUZ12, LCK, KDM4A, DACH1, BUB1, AXIN1, LUM, TXNL1,
CTBP1, SKP1, KLF17, PSMD11, RRM2, LGALS7B, CITED4, TIMM13, HUNK, ANGPTL4, PIDD1, TRPC6, SERPINC1, CTSC, PAEP, MST1, FLOT2, CSH2, VIM, LTF, GEN1, GSTM2, KITLG, CBR3, ESRP1,
MMP12, CHDH, NOTCH2, CLSPN, FAT1, BCAS3, GPNMB, MAP3K20, UGT1A10, DIABLO, COL1A2, IL1A, RNF146, EFNA1, UGT1A7, EPHA10, CGB7, MAPK9, CGB5, STC2, FSCN3, VAV2, LIG4, H4C3, H4C2,
H4C1, H4C6, H4C5, H4C4, H4C12, H4C11, H4C9, H4C8, RNF8, H4C15, UGCG, H4C14, ST14, MIR26B, ITGB4, H4C13, H4C16, PGAP3, KMT2A, ST6GALNAC1, JPT1, HDAC2, ST13, HMMR, UGT2B11,
CDH5, CUEDC2, THY1, BMP2, CXCL10, CCNA1, PKM, ECHDC1, GHR, MAP4, UGT2B10, CEBPB, VCAN, MYCL, JAK1, NME4, PRC1, ADIPOR1, MIRLET7B, MPIG6B, CD80, HSP90B1, IL4, CCNA2, MTBP,
HMGA2, RBP1, GDPD5, CEACAM1, ESRRG, ABCC5, ARHGDIB, LAP3, CSPG4, CGB3, CGB8, GJA1, LYZ, SSTR2, EREG, STC1, FSCN2, DCN, PITX2, LDHA, HK2, FOXP2, NR2F6, BIRC3, E2F4,
QSOX1, ANGPT2, FYN, MECOM, BTG2, BMP7, DUSP4, MIR22, RDX, PGF, AMH, NAALAD2, CUL3, FBXW7, MYL9, FAP, NOP16, VCAM1, E2F3, G6PD, UBE2V2, PABPC1, FZD1, LXN, ARRDC3,
SPAM1, NKX2-1, ERLIN2, CUL4A, KLK13, VWF, CA12, HP, CBFA2T3, CXCL9, EDNRB, PSMC6, LPO, TLE3, STXBP4, DNAJB6, DAPK1, SOCS2, ATAD2, UGT8, CD79A, PHLDA1, ATF3, UGT1A5, ERVW-1,
BLID, ITGA6, LSM1, SP3, IQGAP1, BIN1, ARHGAP1, MIR183, CLU, FABP7, CCR4, POU4F2, TPD52L2, FOXO1, RAD21, PER1, ACKR5, NUCLEOLIN, CIP2A, ZNF410, CTRL, CYP4Z1, SMYD3, LZTS1, PPP2CA,
CD83, ZFYVE9, CALR, TNKS, ST3GAL1, ZNF668, ITGB1, SMAD7, DDO, SERPINB3, LAPTM4B, CDC25B, SHC1, EIF3E, GRPR, GOT2, PYGM, PRF1, VCL, HEXIM1, SRSF1, CDKN1C, SLC25A43, SND1, ACT,
MELK, MIR19A, PTS, CSTA, PLK2, ARFGEF3, JUP, RPAP1, MRAP, UHRF1, GHRH, RPS18P12, RPS18, MTX2, NBPF10, UGT1A9, TACSTD2, UGT1A3, NGF, GH1, PLEK, MRPS7, TYW2, EGLN2, LASP1,
RAD9A, SRA1, DAXX, FOXF1, GGT1, BTC, FANCC, ANTXR1, IL10, MIR203A, ATG7, FKBP4, NOTCH3, CRYAB, PTER, SRD5A2, CD276, DCPH1, NUS1, PLPP4, CDKL2, S100A9, TXN2, CILK1, TEK,
NUP88, ADAM28, RNF11, NES, THRSP, HMGA1, WWTR1, BABAM1, TTC4, BIK, HSD17B14, IDH2, NDRG2, WNT2B, MIR191, DNMT3A, CTHRC1, RPL19, TRPM7, EIF4G1, STARD13, EPHX1, ARHGAP35, ITIH4, TP73,
MVP, BHLHE40, POSTN, GP2, ADAM23, KDM5B, ARTN, CIZ1, CD9, YAP1, DNAJC12, NPHS1, HSPB1, GLO1, TATDN1, INSC, PDGFB, FGFR3, MNX1, SLC30A1, DLC1, RBPJ, EPHA5, HES5, CCN4,
AP2B1, EGLN3, ADAMTS1, CD40, RASAL2, DDR1, RABL6, FXYD3, CYP2E1, GGTLC2, LIF, APAF1, DCD, UTP20, PA2G4, CYP2A6, FUT4, C19orf48P, S100A2, CARD17P, CENPF, HDAC3, ST6GALNAC2, HOXA1, SLC7A5,
PRDX1, PLAT, FOLR1, CRABP2, CBR1, DLL4, FCGR1A, GZMM, KRT17, DDIT3, ELK3, NFE2L2, KLK9, GUSB, RAD54B, MAP2K4, HYAL2, DNPEP, ESPL1, RPLP0, ERH, HSPD1, CERS4, MT1H, SMARCA2,
MTA2, SLC39A7, PEPD, MSH3, PINX1, MCPH1, JUND, BAK1, ETV3, LOXL2, KMT5C, TNFRSF10B, TOX, P4HB, SLC6A7, SEC14L2, CDH3, KLK1, AKR1C2, GPRC5A, DUSP1, S100A6, PPARA, NEK3, TJP1,
OSM, F2R, SRF, RPSA, HSD11B2, MRPL40, LRP5, NUCKS1, PAX2, ADH1B, HOXB7, CUX1, CD33, CYP27B1, CXCR3, TNFRSF1A, IGLV2-8, EPOR, STMN3, WBP2, KISS1R, MIR107, LGALS3BP, RPS6KA5, TXNRD2,
POLL, PTPN3, PTGS1, WASF3, PIH1D1, FOXP1, PRKCZ, RASA1, MIR93, NEK8, RER1, NENF, EPHA4, DSC3, SOX4, TTR, PTPN13, BEX1, CDC14A, AGTR1, BEX2, CFB, ADAM10, IGFBP7, ALDH1A3,
RACK1, FLOT1, GZMB, NDUFS4, ZYX, SHH, GHRHR, CCDC88A, EEF2K, SLX4, SMARCE1, MSLN, CSN3, CXCL14, AMBP, FOXO3, CRK, CALCOCO1, MRPS15, BCL2L2, BTN1A1, PDGFC, SELP, RAB27B, SLC22A16,
RNASEL, PFN1, PIGT, ROPN1L, IGFBP4, RPS6KA6, ARHGAP18, ACE, ANG, KIFC3, CLDN2, KLK12, MT1G, SMO, B3GAT1, SMARCA4, PYGB, ITGAV, TOP3A, CXCR1, FZD7, PTPRG, CERS6, TGM2, IARS1,
FKBPL, ASAP1, HSD17B12, TGFA, PYGL, CLEC10A, CD69, RICTOR, ZKSCAN7, ZFHX3, MT1F, AMOT, BPHL, ARID4A, TXNRD1, RACGAP1, SULT2B1, TPH1, RPS6KA1, ZBTB10, ADAMTS15, DDX19B, LEF1, GPANK1, MGAT5,
NR2F2, NPM1, SALL4, CIB1, CDKN2B, PIK3R1, ISG15, BCCIP, THRB, KLK8, FOSB, SRP72, CD27, NRP2, LRIG1, TIPARP, FICD, ATP6V1C1, MAGEA1, GOT1, KLK2, PIAS1, UGT2B4, RAB11FIP1, PSG9,
LYN, RPL37A, LOXL4, NTRK3, ARHGDIA, SLCO2B1, KLK11, TP53BP1, RNF168, PI3, TWIST2, MNT, SOCS3, BCL6, HAS1, GPR139, DDX21, ATRIP, PTCH1, CXCR2, WNT10A, RSF1, APOA1, CASP6, SOX17,
CD19, MLANA, MAST2, KCNJ3, LMO4, WNT2, MAP2K1, PTP4A2, LDB1, SIAH1, ASPN, TKTL1, TRH, CASP5, LDHB, LARP1, JAG2, ETV6, PLPP5, VPS4B, MMP8, F11R, ACACA, ROBO1, UGT2B17,
CLIC3, VIP, TXNIP, CDCP1, PLAC1, TLR9, UBE2B, SF3A1, TPM4, SACK1A, HNRNPC, CEP55, MIF, DLL1, SCD, MMP10, NFIB, PRDX2, ORAI3, PER3, CD59, WNT11, CCNB2, KLK4, CD2BP2,
HMOX1, EPSTI1, GRHL2, UBE2K, POLQ, HMG20B, RAC2, KAT5, MTSS1, NUMA1, SPHK2, IKBKE, ATG5, MDK, PLD2, WNT5B, MED1, KLRK1, TRIM62, CCR5, HSPA5, BST2, NTSR1, YWHAZ, TAF8,
EIPR1, CITED2, TIMELESS, SRY, SLC7A11, MT2A, ID3, TNFRSF12A, CD63, RRAS2, ODAM, KIF2C, HORMAD1, MCM3, TMEM259, ECM1, CDA, EDN1, GDF15, SASH1, HBP1, LIG3, HGFAC, GADD45B, PBK,
POT1, SDC2, EGFL7, ORAI1, TCF7L2, CLDN11, EPHB6, THBS2, WNT3, MMP27, PTGIS, BLTP2, RBFOX3, OGDHL, TSPYL4, TIE1, PTK2, ZBTB7A, PPP1CB, TFDP1, POLD1, CCL13, PAK4, FZD10, PSAT1,
TSC2, KLF6, FBXO17, DDB2, UBC, VWA5A, HPD, ANGPT1, KDM4C, PSG5, EDNRA, EYA2, APC, SLC4A4, TPM1, SARS1, SLCO1B3, HYAL1, PIK3CG, NRARP, GLCE, HUS1, PGC, CENPE, CASP2,
BMP4, EPB41, STAT6, CCNC, GGH, GLS, PPP1CC, JAK3, NDUFA5, CD163, USP17L2, CASR, L1CAM, NEFL, RPS27A, FBXL17, SERPINB6, PLK3, KHDRBS1, HLA-G, P4HA1, HOXC10, VIPR1, TOP2B, VAV1,
SULF1, PPP2R1B, KLK7, TNN, CFD, LST1, PIAS3, CNN1, DUSP3, ARRB1, NDUFB11, TP53BP2, DNM2, KAT7, PZP, ICAM5, SDF4, MAGEA4, BAP1, VMP1, MACROD1, FANCL, CAV2, SET, PRMT6,
FHL2, RNASE1, MMP26, PPP3CA, EP300, WIF1, GLI2, GNRHR, BUB3, RHBDF1, GRAP2, MMUT, MPO, NEU2, EMP1, PPP1CA, DDX17, BRSK1, TAGLN2, SCRIB, MTNR1A, SULT1A3, FURIN, PPM1E, SCPEP1,
IL2RA, PPP1R1B, H2AC20, H2AC18, H2AC19, SRD5A1, BNIP3L, RARRES1, ATF4, PTPRF, PPP2R2B, WNT9B, TAGLN, TCF7, TAC1, TMEM45A, LRBA, PRB3, BOC, LAMB2, EEF1A1, SLC39A2, RHOXF1, PIBF1, SCRT1,
UVRAG, RBFOX2, FGF6, HUWE1, DUSP6, GSDMA, MAP2, CP, MAPK12, MIR185, TYK2, LRPAP1, BMP1, FTSJ1, ITGA3, HNRNPH1, LGR6, TERF1, DAP, CBX5, FOLR2, RUNX1, FANCI, KIF14, CDK11A,
TPX2, ANLN, FGFBP1, OXA1L, FAU, HSPA8, NSD3, SLC25A16, CALCR, CYP2C18, WNT8B, ATP1B2, PHRF1, PES1, RBMXL1, GSTO2, CFL1, RASD1, ITGA5, H2BC7, H2BC4, NF1, NRF1, XRCC5, SIRT3,
TMBIM6, CYB5A, NUCB2, DKK3, TNFRSF10A, MAD1L1, PLOD1, CDK7, GPATCH2, NPEPL1, HDDC3, MPC1, AIRIM, FBH1, OR10J3, LRRC49, SMYD4, CEACAM19, PEAK1, EXOSC6, SULT1C3, PSMF1, MRPL20, TTC9, NECAP2,
OTUD6B, MFAP1, SRARP, GAS8-AS1, PPP1R18, THAP10, COL20A1, RUNDC1, CLDN20, ANAPC15, RHNO1, TMPRSS7, NGFR, MAP2K3, LIN28B, ACKR1, ROCK2, DSC2, SQLE, ACVR1B, PRKCE, PTPN9, CERS2, PMS1, ERP29,
TMEM135, FLT3, PPP2CB, VAV3, KDM8, KIF22, PRDX3, ALOX12, IL1RN, DAB2, CASP4, PPP6C, KIF15, CD1C, MYH11, HERC4, CYP4F11, UBB, PSPHP1, PRDX6, RNF41, PLCG1, GINS2, CCL18, IDH1,
S1PR3, MYO10, SLC5A8, RNPEP, CYP2S1, SLCO4A1, ABCF2, PDGFD, PPARD, XPO1, HOXC11, CDK12, ID2, ANO4, MIR25, ACSM1, PRMT1, MAL2, GC, ROCK1P1, PDS5B, PAX8, DVL2, FEN1, ANXA6,
MGMT, LSM7, SUV39H1, GPRASP1, VEGFB, ANK1, S100A11, CTDSPL, UBE2S, MGAM, PIR, CRIP1, GPC1, SOX18, TLR4, CDC37, ESRRB, ZNF577, FBXL9P, KLHL18, USP35, VSTM4, SAMTOR, SOWAHC, IRF2BP2,
MAN2B2, NUP133, TGM7, UAP1L1, GPRC5C, CSTF1, TMEM184B, SPRING1, MYL5, RGL4, ANKRD16, H2BC17, AIF1L, COLGALT1, KRT28, ZDHHC7, FBXL8, IFI27L1, CCDC14, CCDC12, DDX19A, TIMM23B, FAM228A, CYB5D1, USP49,
CWF19L2, USP7, GGT2P, FAXDC2, BRD4, P4HA2, HLA-DMA, TFEC, CD55, MAN1A1, IFNB1, LTA, HTR3C, CBX2, CCL3, CCAR1, PRKAR1A, CLEC3B, AASDHPPT, FLNA, PIWIL2, CLIC1, HMGB1, RRAS, ADH1A,
HNRNPK, PROCR, HTATIP2, TERF2, HMGCR, MAD2L1BP, KEAP1, ITGB5, EML4, MDH1, TOB1, ERAS, DBX1, BIRC7, FGD6, YPEL2, RAD51D, RIPK4, BMPR1B, ADGRF5, SUSD3, SOCS4, EEF2, WWC1, RBMX,
ADK, NDUFS3, EEF1A1P6, HSPB8, ARHGEF7, PIWIL1, BAG4, VANGL1, DUT, CDK8, CXCL5, DDHD2, POTEF, DDX11L8, DDX11, GPAA1, NAMPT, ING4, POU5F1B, PPID, RPTOR, IFNLR1, SDC4, CCR2, ROS1,
NCR3, NDUFB9, NR0B1, LHX2, HECW1, RBM10, CD46, HPRT1, BCL3, CEACAM5, GSTO1, TSPYL5, DES, RAD17, IGLV3-9, MMP15, MERTK, ZNF146, ZGPAT, FTO, CD48, SULT1A4, CT45A1, HEY1, MAZ,
NR1H4, TIMM17A, H2BC26, MMP16, LRRC15, CRTC2, ULK1, H2BC18, PSMC4, PPIA, LTBP4, G3BP1, ARHGDIG, CXCL11, MRTFA, CALB2, TFCP2L1, H2BC1, PRMT7, RAD23B, AFDN, PIP5K1A, H2BC5, H2BC9, ROCK1,
BACH1, TNS3, GSTM3, DGCR8, AMD1, GHSR, SPRY1, POLD3, TP63, RFX7, ZNFX1, ADGRF4, MST1R, TAS2R10, MRM1, LMO7, ZNF14, DNAPTP3, ACSL4, CINP, BAD, MCM8, ARNT, CFLAR, FBXL7,
SLC17A5, ATG12, APOE, CACYBP, LPAR3, CPSF7, IKZF3, ITGA9, CLPTM1, CSNK1D, DCTD, TRIM37, SEMA3E, EPS8, ANP32E, PEBP4, HDAC4, SMYD2, GALNT6, PPP2R2A, PLD1, FEZF1, LAMP3, MDH2, H2AZ1,
SEPTIN9, IFIT1, DPYSL5, HRG, NME5, WASL, STIM1, PPP5C, EVL, MC1R, EPHA3, MYLIP, CAP2, PLXNB1, E2F1, EEF1A2, DCK, GBP1, MRPL19, XPA, TJP3, HES6, SEMA6B, TCIM, TNFRSF18,
SLC6A14, MAGEA10, OPA1, SDF2, ARHGAP19, THOC1, CAST, EFS, VASP, TCF4, FOXL1, ST3GAL3, ELK1, LAMTOR3, ADAM29, OXTR, MYD88, TENT5A, KIF4A, PRIMA1, NFX1, GLS2, SELENOH, ELK4, UQCRFS1,
FPR1, PSPH, RPS6KB2, SULF2, FEZF2, RPS6KA2, COL12A1, PHLPP2, PFKM, NR2F1, MIXL1, SIK1, APOBEC3A, FDPS, NUSAP1, KCNAB2, MIR96, TWF1, KLHDC7B, WDFY2, IGHG2, CHSY3, AHSG, GSPT1, PARD6A,
SMARCD1, HES4, TPT1, NTN4, LIMK1, CYP3A43, ARID1A, HOXD1, HVCN1, NDUFS7, TMPRSS4, LMO1, FRMD6, ZNF3, SLC2A12, PIK3C3, SUMO1, HEPACAM, NFKB2, PGK1, NOL12, VCPIP1, SCX, ALDH2, LATS1,
S100A7P3, ERI3, COG3, PTPN18, RPL41, FANCE, TBP, CTBP2, MMP25, CA2, GPX3, EGR3, ZFP36, RFX2, LIG1, NAB2, CDH7, SF3B3, ASB9, LDLRAD1, SERPINA4, MRPL41, ZBTB4, CDKL1, NECTIN1,
ABCA2, GCLC, ECI1, NSMF, XCL2, S1PR4, GPC3, WNT9A, HSP90AB1, TACR1, SLC1A5, MTUS1, GABRE, CARS1, CST4, APPL1, NSFL1C, TRIB3, CD74, RND2, POLRMT, GNRH2, SPATA21, SLC10A1, MMP19,
GNAS, RXFP1, NFAT5, SSTR1, CAPNS1, CBS, ADGRL2, MT1X, FANCM, RGS16, HADHA, PKIB, CYP2W1, NMI, LBX1, SPAG5, LIFR, LPL, AVEN, BCAS4, TNK2, NDST1, FGF5, MARCKSL1, CDKN2D,
CRKL, WAS, DDIT4, MUTYH, AANAT, FCGR3A, SULT1B1, DAAM1, HPX, BMPR1A, WAPL, TSKU, WRN, TES, NFATC3, PLP2, MATK, CDCA7, SLCO1B1, SLC16A1, PCLAF, MNAT1, MAD2L2, CNTN5, C1orf174,
GNL2, SCGB1A1, LTO1, TNFRSF25, G3BP2, SYNCRIP, CCL22, TRAF6, TTK, PPP3CC, MROH8, DPEP3, MORC1, HSF4, SENP8, HECTD1, SYCP2L, DMAC1, CNNM3, ARNT2, SPINT1, TGFBR3, TTL, EPG5, TEKT4,
LPAR2, PTPN6, FPGS, RNF123, NT5C, LTBP3, VGF, CCNI, MAML1, SEMA3F, SIDT1, CT55, TM9SF3, CXCL13, PPP3CB, ACIN1, C1QTNF12, FAM50A, CDH19, VASH1, NPLOC4, UBXN6, CALD1, CDH20, PABPC4,
CD99, CCDC62, PTPRC, KHDRBS3, EXOSC8, CALB1, PTX4, PVALB, NDUFC2, GALNT8, CHTF8, TBX15, IGHG3, CELF3, CST9, DDIAS, FUT3, PRKCI, PRAMEF20, GALNT13, ANAPC13, CORO2A, TAF12, SLC2A13, PHLDA3,
FBXO39, DEPDC1, MB, SLC25A33, TRPV6, HIVEP3, MAEA, SYNJ2BP, SEPHS2, NTHL1, ERC1, PLXNA3, KIAA1671, NUDT2, SHCBP1, LRRFIP1, FBXL3, GPR152, AASS, USP1, PRELID3B, ATF7, PLIN2, ADPRH, GH2,
IRS4, RNF17, MTPAP, RIOK3, TMEM14A, RIN3, TRARG1, DEGS2, LIMD2, IGLV7-43, GTF2B, YPEL3, GATA5, AGPAT5, DHRS4, ADAMTS16, CKS1B, PSCA, TRAM2, PGRMC2, PGM3, MOGS, FKBP15, KIF11, MIR197,
CDV3, SLCO1A2, GALNT15, NCKAP1, NOA1, ANKRD42, MMRN1, PRAMEF10, GGPS1, NFATC1, CD5, REM1, AMMECR1, DIDO1, GALNT12, NAA15, RPS26, TLX3, PTTG1IP, DPEP1, S100A1, PRKD1, OPTN, PDCL2, MREG,
S100A10, ACVR1C, BCORL1, KRT2, NBR1, MPRIP, ACP5, CBX7, TKT, WNT16, SLC35B2, PEF1, FCER2, ZNF224, ST3GAL4, CENPA, GFAP, ATP5F1E, NCR1, SCGB1D1, RAB3GAP1, MRC2, FAT2, PLAAT4, CDH15,
ATP6V0C, CCT2, FKBP8, PTPRR, DIXDC1, FNDC3A, CIITA, NOVA2, TJP2, GRM1, DUSP2, RAB18, PGM1, MARK2, IFIT3, PKD1P6, PTPN7, HAT1, AKAP4, THBS3, FBL, PDLIM2, PRCP, NEU1, STN1,
GSTT2, API5, CTSZ, RNF43, CLPTM1L, GSTT2B, SLC39A8, S1PR2, HSD17B4, GATM, IFIT2, FMN2, RPA2, DPAGT1, SEMA4F, MYEOV, KLHL21, RREB1, FBLL1, MAP4K4, PDLIM7, CLTCL1, MYOG, DMKN, RHCG,
AGAP2, FGF17, LAMP1, AJUBA, SLC16A6, ELOVL4, PKD1, CHD1, WDHD1, CDK17, YWHAH, GRID2IP, PNN, GALNT3, ZBTB3, MYOD1, EFHD1, PBX1, NOL9, ATAD2B, CSRP1, GREM1, CADM4, COL1A1, GSTK1,
MPZL2, NDST2, CTSO, TSPAN5, MTG1, CLDN17, ACP1, RUNDC3B, SDHB, ACSL1, TECPR1, CABS1, GSTZ1, HOOK1, EIF4G2, UQCRC2, CSE1L, DBR1, CYP4A11, ORAI2, OCA2, SPA17, DUSP5, ENTPD5, SMIM19,
FBLIM1, PLXNA2, SHB, SLIT2, PIP5KL1, IRF9, SYNE1, DACT1, GLDC, MIER3, PLEKHF1, ACKR3, RBBP7, PLOD2, ERLEC1, B4GALT4, PIP5K1C, IGLV9-49, PSMC1, MEMO1, HS3ST2, GGCT, ROR1, CFAP74, TG,
SLC39A4, PLEKHF2, WIPI1, DVL3, ZFP37, MN1, MOCS1, PRR15, CCNK, GABARAPL1, CDY2A, NOP53, GPM6B, TEX2, SKI, GP5, MT1M, TBL3, BCL9L, PIK3CB, CDT1, HELLS, FRYL, SNX24, JUNB,
RASGRP3, PPP1R2, IL4I1, KCNK2, FHOD1, ARL2, OAS1, UBE2T, CCL16, ACTR2, HRK, MUL1, GPR148, MLNR, ANXA8, DLAT, DIAPH1, UTP6, FBXO5, ATP5PO, GUK1, HES2, DAAM2, BPNT2, FMNL2,
WDR74, IGHV5-51, BTLA, PPP2R5A, GRIK2, KIN, COL11A1, FMNL1, TBCA, EMP3, TOMM5, CDH17, NACC1, RAB1A, GP6, PPARGC1B, CETN2, CKAP5, PAGE4, APEH, MAP3K7CL, ARL11, TRPC3, ASAP3, CD8B,
AMACR, PC, ATP2A3, KRT15, ATP6AP1, MUC7, EN2, RGMA, MATN3, PRKACB, IRX2, DIAPH2, CASP10, TEKT1, RNF25, SYTL5, SPTLC3, COL10A1, ITGAX, TRPM8, EXTL1, CSPP1, PIP5K1B, TNKS2, PDGFRA,
UNC45A, ADH4, CPAP, DNAJC2, DCC, TARDBP, BBS9, NSA2, TFF2, INVS, POU4F1, SPTBN1, CD207, SZRD1, REG4, DRAM1, MECR, BTG1, RAB5A, MAX, NAA10, PDP1, MMAB, ANGPTL2, PBX2,
NDE1, FFAR4, EHF, ICMT, UPRT, NR1I3, CHMP1A, HNRNPL, MAPK6, SNX15, TNFAIP6, UBQLN2, GNPDA1, NAA50, LITAF, CELSR2, EFEMP1, ARAF, CLDN18, TTC19, CDY1B, ANXA11, SERPINH1, HMX2, DLEC1,
LGSN, TAF2, SYCN, ROPN1, LIN9, SGTA, CAGE1, SCARA3, FBXO42, HSPB7, CCDC112, TAF1C, NEUROD1, MGAT4C, TIAL1, KCNK12, CSMD1, ISL1, SCGB3A2, RTN4R, SLC25A47, SFTPD

Gene set: breast cancer
A thoracic cancer that originates in the mammary gland. (Human Disease Ontology, DOID_1612)
